Organism: Mus musculus
Source: miEAA, GO Annotations indirect mature

microRNAs (24):
mmu-miR-1195 mmu-miR-136-5p mmu-miR-15a-5p mmu-miR-17-5p mmu-miR-181a-5p mmu-miR-181b-1-3p mmu-miR-19b-3p mmu-miR-24-3p mmu-miR-26a-5p mmu-miR-301b-3p mmu-miR-3082-5p mmu-miR-3089-5p mmu-miR-30e-5p mmu-miR-324-3p mmu-miR-326-3p mmu-miR-330-5p mmu-miR-335-3p mmu-miR-340-5p mmu-miR-34b-5p mmu-miR-362-5p mmu-miR-665-3p mmu-miR-697 mmu-miR-706 mmu-miR-804

microRNA set: phosphatidylethanolamine biosynthetic process (GO:0006646)
